# immunodeficiency 11B

Organism: Mus musculus
Source: Alliance of Genome Resources disease annotations
Evidence codes: IEA electronic annotation

A T cell deficiency characterized by defects in T-cell activation, increased IgE, eosinophilia and early childhood onset of moderate to severe atopic dermatitis that has material basis in heterozygous mutation in the CARD11 gene on chromosome 7p22.2.

Associated genes (1):
- Card11 (caspase recruitment domain family, member 11): implicated via orthology, IEA based on CARD11 (Hsa)

Identifier: DOID:0111958
Synonyms: atopic dermatitis, elevated IgE, and eosinophilia; IMD11B; immunodeficiency 11B with atopic dermatitis
Parent terms: is a autosomal dominant disease; is a T cell deficiency
